Set: Double outlet left ventricle
Species: Homo sapiens
Database: Enrichr library Rare Diseases GeneRIF ARCHS4 Predictions
Set type: genes associated with a disease
Resource: https://www.ncbi.nlm.nih.gov/gene/about-generif

Genes (200):
AC004381.6, AC136612.1, ACTN2, ADCK2, ADCY5, ALG13, ALKBH5, ALPK3, ANHX, ANKRD1, ARFGEF3, ATPAF1, B4GALNT3, B9D1, BNC1, BTG3, C14orf39, C18orf63, CAMSAP1, CASQ2, CCDC172, CD99, CFC1B, CH507-216K13.1, CHCHD10,
CHCT1, CHGB, CKMT2, COL8A2, CPE, CRIP2, CRYBA2, CSRP3, CXorf58, CYSTM1, DAZL, DCAF4L1, DCAF4L2, DDX4, DMRTC2, DZIP3, EIF4G3, ELAPOR1, ELL2, FABP3, FAP, FGF10, FHOD3, FILIP1, FKBP6,
FOXC1, GATA4, GATA6, GCG, GJA3, GPHA2, GPX3, HCN4, HEPACAM2, HERC5, HHATL, HMX1, HOXD1, HOXD13, HRC, HSD17B14, HSF2, HSPB7, IQCB1, ITGB1BP2, JADE3, JPH2, KCNA5, KCNV2, LDB3,
LRRC10, LRRIQ3, MAGEB3, MAJIN, MAP7D2, MDM2, MGARP, MLIP, MMP15, MNX1, MPC2, MRAP2, MXRA7, MYBPC3, MYH6, MYH7, MYL3, MYL4, MYL7, MYO18B, MYOCD, MYOM1, MYOZ2, MYZAP, NAA20,
NCKAP1, NEBL, NKX2-4, NT5DC2, NTN1, OBSL1, PALM2AKAP2, PAM, PAN2, PARM1, PCSK2, PDCD2L, PEMT, PHF13, PHF8, PKP2, PLEKHA7, PLEKHG4, PLN, POPDC1, POPDC2, POPDC3, POU6F2, PPP2R3B, PRDX4,
PRSS42P, PRSS44P, PSMA8, PTK2, PTP4A3, PTPRN, PTPRN2, QPCT, RAB3B, RAD51AP2, RBM24, RBMXL2, RFX6, RIMBP2, RIN2, RNASEK, RNF215, RP11-415I12.2, RP5-862P8.2, RPL31P58, RYR2, SCG5, SCGN, SCN5A, SHCBP1L,
SLC25A31, SLC25A4, SLC27A6, SLC30A8, SLC41A1, SLC4A11, SLC7A8, SMC1B, SMPX, SMYD1, SNTA1, SORBS2, SPATA22, SPG7, SPHKAP, SPO11, SSR4, STK31, SYCP1, SYCP2, SYNPO2L, TBX20, TBX5, TCF24, TDRD5,
TDRD6, TDRD9, TEX13D, TM4SF4, TMED4, TMEM176B, TMEM9, TMOD1, TNNC1, TNNI3, TNNI3K, TNNT2, TRAPPC8, TSPYL6, TTR, TUSC3, UCN3, UNC45B, WFS1, WT1, XIRP1, ZCWPW1, ZNF318, ZNF503, ZNF541
